# iva

Organism: Homo sapiens
Source: Harmonizome dataset GeneRIF Biological Term Annotations
Set type: biological term
Association: gene-biological term associations from literature-supported statements describing functions of genes
Measurement: association by literature curation

Genes (7):
- CERK (ceramide kinase)
- GALNS (galactosamine (N-acetyl)-6-sulfatase)
- LPIN1 (lipin 1)
- LY96 (lymphocyte antigen 96)
- MAPK8 (mitogen-activated protein kinase 8)
- PLA2G4A (phospholipase A2 group IVA)
- PLA2G5 (phospholipase A2 group V)
